Organism: Mus musculus
Source: Alliance of Genome Resources disease annotations
Evidence codes: IEA electronic annotation; TAS traceable author statement

Associated genes (1):
- Epha2 (Eph receptor A2): implicated, TAS (Epha2<Gt(KST085)Byg>) PMID:19649315 | implicated via orthology, IEA based on EPHA2 (Hsa)

Disease: cataract 6 multiple types
A cataract that has material basis in heterozygous mutation in the EPHA2 gene on chromosome 1p36.
Identifier: DOID:0110229
Synonyms: age-cortical cataract 2; age-related cortical cataract 2; age-related cortical cataract 6; ARCC2; CTPP1; CTRCT6
Parent terms: is a autosomal dominant disease; is a cataract
